Gene list: periocular mesenchyme
Species: Danio rerio
Database: FishEnrichr library Phenotype GeneRIF Predicted zscore
Set type: genes predicted for the term from their co-expression with genes already linked to it

Genes (54):
myo1b, gadd45ba, rdh1, mmp14a, nkx3-2, pdgfrb, igf2b, rasl11b, slit3, erbb3b, jdp2b, sdc4, cyp26b1, shha, urp1, tm4sf5, tgfb1a, tcf21, sparc, socs3a, ccn2a, fzd8a, egfra, jun, scube1,
nog2, cobl, egr1, mespbb, fosab, plod1a, fgfr3, timp2a, mgp, mul2, kremen1, col11a2, nanos1, sema3d, bmp2a, creb3l2, ifitm5, serpine1, egf, ccdc80, shhb, cyp3a65, klf4, rxfp1, tgfb3,
sdc2, abcc6a, col10a1a, entpd5a
